pontocerebellar hypoplasia type 14
Drosophila melanogaster, Alliance of Genome Resources disease annotations

A pontocerebellar hypoplasia characterized by congenital onset of progressive microcephaly, poor or absent psychomotor development, and severely impaired intellectual development that has material basis in homozygous or compound heterozygous mutation in the PPIL1 gene on chromosome 6p21.2.

Identifier: DOID:0112325
Synonyms: PCH14
Parent terms: is a autosomal recessive disease; is a pontocerebellar hypoplasia
Evidence codes: IEA electronic annotation

Associated genes (1):
- Cypl (Cyclophilin-like): implicated via orthology, IEA based on PPIL1 (Hsa), Ppil1 (Mmu)
